E2F1 18555785 ChIP-Seq MESCs Mouse
Mus musculus, Enrichr library ChEA 2022

Study: PMID:18555785
Set type: target genes near binding peaks of a transcription factor in ChIP experiments
Resource: https://maayanlab.cloud/chea3/

Genes (3015):
A4galt, Aard, Aars2, Aarsd1, Aasdhppt, Aatf, Abcb6, Abcb8, Abcc1, Abcc4, Abcc6, Abce1, Abcf1, Abhd10, Abhd11, Abhd4, Abhd5, Abhd6, Abi1, Abt1, Abtb1, Abtb2, Acaa2, Acad10, Acad11,
Acad9, Acadm, Acads, Acadvl, Acbd3, Acbd4, Acbd6, Acly, Aco2, Acot1, Acot9, Acp6, Acrbp, Acsl5, Acss2, Actb, Actg1, Actl6a, Actn2, Actn4, Actr1a, Actr1b, Actr5, Actr6, Actr8,
Acvr1b, Acvr2a, Acy1, Acyp1, Acyp2, Adam19, Adam23, Adar, Adarb1, Adat1, Adck5, Adhfe1, Adi1, Adipor2, Adk, Adm2, Adrb2, Adrm1, Adsl, Aff4, Afg2a, Afg3l2, Aga, Agk, Agpat2,
Agpat4, Agps, Agtrap, Ahcy, Ahcyl1, Ahdc1, Ahnak, Ahsa1, Aifm1, Ak2, Ak3, Akap12, Akap8, Akap8l, Aktip, Alad, Aldh16a1, Aldh2, Aldh3a2, Aldh4a1, Aldh5a1, Aldh9a1, Aldoa, Alg1, Alg11,
Alg2, Alg3, Alkbh2, Alkbh7, Alms1, Als2, Amacr, Amdhd2, Ammecr1, Amph, Anapc1, Anapc11, Anapc4, Anapc5, Anapc7, Angel1, Angptl4, Ank3, Ankfy1, Ankrd26, Ankrd27, Ankrd28, Ankrd37, Ankrd39, Ankrd46,
Ankrd9, Anks3, Anp32a, Anp32e, Anxa11, Anxa2, Anxa4, Anxa6, Anxa7, Ap1s1, Ap2a1, Ap2m1, Ap3d1, Ap4e1, Ap4s1, Apaf1, Apba3, Apbb1, Apbb2, Apbb3, Hap1, Apex2, Api5, Aplp1, Aplp2,
Apobec1, Apoe, Apool, Aprt, Aqp3, Aqr, Arfip2, Por, Arhgap11a, Arhgap19, Arhgap28, Arhgap8, Arhgdia, Arhgef10, Arhgef17, Arhgef18, Arhgef2, Arl4a, Arl5c, Arl6ip1, Arl6ip6, Arl8a, Arl8b, Armc10, Armc5, Armcx1,
Arpc4, Arpc5, Arrdc2, Arrdc3, Arrdc4, Arv1, As3mt, Asb13, Asb3, Asb6, Ascc1, Asf1a, Asf1b, Asnsd1, Asph, Aspm, Asrgl1, Ass1, Atad2, Atad3a, Atad5, Atcay, Ate1, Atf2, Atf4,
Atf5, Atf6, Atf7ip, Atg12, Atg16l1, Atg4c, Atic, Atox1, Atp1b1, Atp1b2, Atp1b3, Atp6ap1, Atp6v0b, Atp6v0c, Atp6v1b2, Atp6v1c1, Atp6v1e1, Atp6v1f, Atp6v1g1, Atp9a, Atp9b, Atpaf1, Atrx, Atxn10, Atxn3,
Atxn7, Atxn7l2, Aurka, Aurkb, Azi2, Azin1, B2m, B3galt6, B3gnt5, B3gnt7, B4galt6, Bach1, Bag2, Bag5, Baiap2, Bak1, Bambi, Banp, Bax, Baz2a, Baz2b, Bbs2, Bcap31, Bcas2, Bcas3,
Bcat1, Bche, Bckdk, Bcl2l1, Bcl2l11, Bcl7b, Bclaf1, Bet1, Bicd2, Bid, Bik, Birc3, Bloc1s1, Bloc1s3, Blvrb, Blzf1, Bnip3, Boc, Bola1, Bphl, Bpnt1, Bptf, Brd2, Brd7, Brf1,
Brf2, Brip1, Brms1l, Brpf1, Brpf3, Brwd1, Bsg, Bst2, Btaf1, Btbd6, Btd, Btf3l4, Btg2, Bub1b, Bud31, Bzw2, C1galt1c1, C1qbp, Cabyr, Cacybp, Cad, Calca, Calm1, Calm2, Calr,
Calr3, Calu, Cand2, Capn10, Capns1, Capza2, Capzb, Carhsp1, Carm1, Casd1, Casp2, Casp3, Casp9, Cat, Cbfa2t2, Cbr1, Cbr4, Cbs, Cbx1, Cbx2, Ccar1, Ccdc116, Ccdc117, Ccdc12, Ccdc124,
Ccdc125, Ccdc134, Ccdc32, Ccdc71, Ccdc85a, Ccdc91, Ccdc93, Ccdc97, Ccna2, Ccnb2, Ccnc, Ccnd1, Ccndbp1, Ccne2, Ccnl1, Ccny, Ccpg1, Ccs, Cct2, Cct3, Cct4, Cct5, Cct6a, Cd151, Cd164,
Cd320, Cd38, Cd81, Cd9, Cdan1, Cdc23, Cdc25a, Cdc25c, Cdc37, Cdc42ep5, Cdc5l, Cdca4, Cdca7l, Cdca8, Cdh1, Cdh3, Cdipt, Cdk2ap1, Cdk2ap2, Cdk4, Cdk5rap1, Cdk5rap3, Cdk9, Cdkl2, Cdkl5,
Cdkn1a, Cdt1, Cdyl2, Cebpb, Cebpz, Celsr3, Cenpb, Cenpe, Cenph, Cenpm, Cenpo, Cenpp, Cenpq, Cenpt, Cep152, Cep55, Cep57, Cep72, Cept1, Cerkl, Cetn3, Cfdp1, Cfl1, Cfl2, Chac1,
Chac2, Chaf1b, Chchd1, Chchd2, Chchd4, Chchd7, Chd1l, Chd4, Chek2, Cherp, Chic1, Chka, Chkb, Chm, Chmp2a, Chmp5, Chordc1, Chrac1, Chrna9, Chst10, Chst12, Chtf18, Ciao1, Ciapin1, Cirbp,
Cish, Cited2, Cited4, Ckap2, Ckap2l, Ckb, Cklf, Cks1b, Cks2, Clcn3, Cldn12, Cldn4, Cldn5, Clic1, Clic4, Clk1, Clk3, Clns1a, Clp1, Clpb, Clpp, Clspn, Clu, Clybl, Cmtm3,
Cmtm6, Cnbp, Cnksr3, Cnn3, Cnnm3, Cnot10, Cnot3, Cntf, Cntrob, Coasy, Cobl, Cog1, Cog7, Coil, Col18a1, Commd1, Commd10, Commd3, Commd6, Commd7, Commd8, Commd9, Comt, Comtd1, Cops2,
Cops3, Cops8, Copz1, Coq10a, Coq10b, Coq3, Coq6, Coro1c, Cox11, Cox15, Cox17, Cox18, Cox19, Cox5a, Cox5b, Cox6c, Cox7a2, Cox7a2l, Cox7b, Cox7c, Cox8a, Coxfa4, Cpne1, Cpne3, Cpsf1,
Cpsf2, Cpsf3, Cpt1a, Cpt1c, Cradd, Crbn, Crcp, Crebbp, Crebzf, Creg1, Crip1, Crip2, Crk, Crlf3, Crmp1, Crnkl1, Crot, Crtac1, Crtap, Cryzl1, Cs, Cse1l, Csf2ra, Csnk1d, Csnk1g1,
Csrp2, Cst3, Cstf2, Cstf2t, Ctbp1, Ctbp2, Ctbs, Cth, Ctnnal1, Ctnnb1, Ctns, Ctps2, Ctsa, Ctsb, Ctsd, Ctsl, Ctsz, Ctxn1, Cuedc2, Cul5, Cul7, Cwf19l1, Cxadr, Cxcr4, Cyb561d1,
Cyb5b, Cyb5d2, Cyb5r1, Cyb5r2, Cyc1, Cpn1, Cyp20a1, D2hgdh, Daam1, Dact2, Dalrd3, Dars2, Dazap1, Dazap2, Dbt, Dcakd, Dcbld2, Dck, Dclre1a, Dcp1a, Dcp1b, Dcps, Dctd, Dctn2, Dctn3,
Dcun1d2, Ddah1, Ddb2, Ddi2, Ddit3, Ddit4, Ddost, Ddx1, Ddx11, Ddx17, Ddx18, Ddx19a, Ddx20, Ddx23, Ddx28, Ddx3x, Ddx41, Ddx42, Ddx47, Ddx5, Ddx51, Ddx54, Ddx55, Ddx59, Ddx6,
Decr1, Def8, Degs1, Dek, Dennd1a, Dennd3, Dennd4c, Denr, Depdc1b, Depdc7, Dera, Det1, Dffb, Dgat2, Dgcr2, Dgke, Dhcr24, Dhdds, Dhdh, Dhfr, Dhodh, Dhrs13, Dhrs7b, Dhtkd1, Dhx15,
Dhx16, Dhx30, Dhx32, Dhx35, Dhx40, Dhx57, Dhx8, Diablo, Dido1, Dimt1, Dis3, Dixdc1, Dlat, Dlc1, Dap3, Dlst, Dmap1, Dmwd, Dnaja1, Dnaja3, Dnajb1, Dnajb12, Dnajb9, Dnajc10, Dnajc11,
Dnajc12, Dnajc16, Dnajc18, Dnajc5, Dnajc7, Dnajc8, Dnm1l, Dnm2, Dnttip2, Dock5, Dock6, Dolk, Dpf2, Dph3, Dpm1, Dpm2, Dpp4, Dpp7, Dpp8, Dppa2, Dppa4, Dpys, Dr1, Drc8, Dse,
Dsel, Dsg2, Dtd1, Dtl, Dtx3, Dtx3l, Dtymk, Dus3l, Dus4l, Dusp1, Dusp11, Dusp12, Dusp19, Dusp28, Dusp7, Dusp9, Dut, Dym, Dync1h1, Dync1li2, Dynll1, Dynll2, E2f3, E2f4, E2f5,
E2f7, E2f8, E4f1, Eaf2, Ears2, Ebna1bp2, Ebp, Ebpl, Ecd, Ece1, Echdc2, Echs1, Ect2, Edc3, Edc4, Edem3, Eed, Eef1a1, Eef1b2, Eef1d, Eef1e1, Eef1g, Eef2, Eefsec, Efna1,
Efna4, Eftud2, Egr1, Ehd2, Eid1, Eif1, Eif1ax, Eif2ak2, Eif2ak4, Eif2b2, Eif2b4, Eif2d, Eif2s1, Eif2s2, Eif4a1, Eif4a2, Eif4b, Eif4e2, Eif4ebp1, Eif4h, Eif5a, Eif5b, Elac2, Elavl3, Elf1,
Elf3, Elk4, Ell, Ell2, Elmod2, Elovl6, Emb, Eme1, Emg1, Emp1, Enah, Endog, Eng, Eno1, Ensa, Entpd5, Eny2, Epb41l1, Epc2, Epdr1, Epha2, Epha4, Ephb4, Ephx1, Ephx2,
Eps15l1, Eps8, Eras, Ercc4, Ercc6, Ercc6l, Erich1, Erlin2, Ern1, Esco1, Esco2, Esf1, Espl1, Espn, Esrra, Esrrb, Etaa1, Erf, Etfb, Ethe1, Etnk2, Ets2, Etv4, Etv5, Evl,
Ewsr1, Exo1, Exoc1, Exoc5, Exoc6, Exosc1, Exosc10, Exosc2, Exosc3, Exosc4, Exosc5, Exosc6, Exosc8, Exosc9, Ext1, Ext2, Eya1, Eya3, Ezh2, F11r, F2, F2rl1, Fadd, Fahd1, Fancl,
Fancm, Fars2, Farsa, Farsb, Fasn, Fastk, Fastkd2, Fastkd3, Fau, Fbln1, Fbxl14, Fbxl15, Fbxl19, Fbxl20, Fbxl3, Fbxl6, Fbxo15, Fbxo22, Fbxo27, Fbxo28, Fbxo38, Fbxo46, Fbxo7, Fbxw10, Fbxw7,
Fbxw8, Fbxw9, Fcho1, Fcho2, Fdx1, Fdxr, Fech, Fen1, Fgf4, Fhl3, Fignl1, Fjx1, Fkbp11, Fkbp3, Fkbp4, Fkrp, Flad1, Flna, Flrt3, Fmo5, Fn1, Fnbp1, Fnbp1l, Fndc3a, Fnip1,
Fntb, Fos, Foxd3, Foxh1, Foxj3, Foxn2, Foxn4, Foxo1, Foxred1, Fpgs, Fpgt, Frg1, Frmd5, Frs2, Fryl, Fscn1, Fstl1, Fth1, Fto, Ftsj3, Fuca1, Fundc1, Fus, Fut9, Fxn,
Fzd2, Fzd5, Fzd7, Fzd8, Gabarapl2, Gabbr1, Gabre, Gadd45a, Galc, Galk1, Galm, Galnt1, Galnt11, Galr3, Ganab, Ganc, Gapvd1, Gatad1, Gbe1, Gbx2, Gca, Gcc1, Gcdh, Gcnt1, Gcsh,
Gdf15, Gemin4, Gemin6, Gfer, Gfm1, Gfpt2, Gga1, Gga2, Ggcx, Ggps1, Galt, Ggta1, Ghitm, Gins4, Git2, Gja1, Gjb4, Gjc1, Gk5, Glb1, Gldc, Glg1, Glipr2, Glt1d1, Glud1, Glul,
Gmfb, Gmnn, Gmppb, Gmpr, Gmps, Gnai2, Gnb1, Gnb2, Gnb5, Gng13, Gng5, Gnl2, Gnl3, Gnmt, Gnpda1, Gnpnat1, Gns, Golga3, Golph3, Gorasp1, Gorasp2, Gosr1, Got1, Got2, Gpa33,
Gpaa1, Gpatch1, Gpbp1, Gpd2, Gpkow, Gpr107, Gpr108, Gpr135, Gpr180, Gpr4, Gprc5c, Gpt2, Gpx1, Grhpr, Grin2d, Grpel1, Grwd1, Gspt2, Gss, Gstm1, Gstp1, Gstz1, Gtf2a2, Gtf2b, Gtf2e1,
Gtf2e2, Gtf2f2, Gtf2h2, Gtf2h5, Gtf2ird2, Gtf3c1, Gtf3c5, Gtpbp1, Gtpbp10, Gtpbp3, Gtpbp4, Gtpbp8, Gulp1, Gusb, Gsr, H6pd, Hace1, Hadh, Hadhb, Has3, Hax1, Hbegf, Hbp1, Hbs1l, Hcfc1,
Hcfc1r1, Hdac1, Hdac10, Hdac11, Hdac2, Hdac3, Hddc2, Hddc3, Heatr1, Hebp1, Hebp2, Herpud1, Hes1, Hes3, Hes6, Hexa, Hfm1, Hibch, Hif1a, Hif3a, Hint2, Hivep1, Hk2, Hmbs, Hmg20a,
Hmgb2, Hmgcr, Hmgn1, Hmgn2, Hmox1, Hormad2, Hp1bp3, Hpcal1, Hps3, Hps6, Hs3st3b1, Hsbp1, Hsd17b10, Hsd17b12, Hsd17b14, Hsd3b7, Hsp90aa1, Hsp90ab1, Hsp90b1, Hspa2, Hspa4, Hspa5, Hspa8, Hspa9, Hspbap1,
Hspd1, Hspe1, Htra2, Hunk, Hus1, Hus1b, Huwe1, Hyi, Iah1, Iars2, Icam1, Id1, Id2, Idh1, Idh2, Idh3a, Idh3g, Idi1, Ier2, Ier3, Ier5, Ier5l, Ifi30, Ifitm1, Ifitm2,
Ifitm3, Ifnar2, Ifrd1, Ifrd2, Ift20, Ift52, Igbp1, Igf2bp1, Igf2bp2, Igfbp2, Igfbp3, Igfbp7, Igsf9b, Ikbkg, Il17rd, Il7, Ilf3, Immp2l, Imp4, Impa1, Impact, Ina, Ing1, Ing4, Inhbb,
Inpp5f, Insig1, Ints3, Ints5, Ints6, Ints8, Ipo11, Ipp, Iqcc, Iqgap1, Irf1, Irf2bp1, Irf3, Irf6, Irgm1, Isoc1, Isyna1, Itch, Itfg2, Itga5, Itm2b, Bri3, Itm2c, Itpk1, Itpr1, Ivd,
Ivns1abp, Jak1, Jam3, Jarid2, Jrk, Jtb, Junb, Jup, Katna1, Katnal1, Kbtbd3, Kcnab2, Kcnab3, Kcnc3, Kcnj2, Kcnk5, Kctd10, Kctd11, Kctd12, Kctd18, Kdelr1, Kdg4, Keap1, Khsrp, Kif13a,
Kif13b, Kif15, Kif18a, Kif1b, Kif20a, Mpp1, Kif22, Kif23, Kif2c, Kif3b, Kirrel2, Kit, Sco1, Klc1, Klc2, Klf10, Klf11, Klf16, Klf2, Klf3, Klf5, Klf9, Klhdc1, Klhdc7a, Klhl11, Klhl12,
Klhl20, Klhl21, Klhl24, Klhl26, Klhl7, Klhl9, Kpna4, Kpna6, Kpnb1, Kras, Krcc1, Krit1, Krr1, Krtcap3, Kti12, L1td1, L3mbtl2, Lactb2, Lage3, Lama1, Lama5, Lamc1, Lamp1, Lamp2, Lancl2,
Lap3, Laptm4a, Laptm4b, Lars2, Las1l, Lasp1, Lcmt1, Ldb1, Ldhb, Ldhd, Ldlr, Ldlrad3, Lefty1, Lefty2, Lemd1, Leng1, Leng8, Leng9, Leprot, Lfng, Lig4, Limk2, Lin28b, Lin9, Tgs1, Litaf,
Llgl1, Lman1, Lman2, Lman2l, Lmna, Lmnb1, Lmnb2, Lnx2, Lpin1, Lrch3, Lrch4, Lrfn4, Lrig1, Lrig2, Lrp11, Lrp12, Lrp2, Lrpap1, Lrrc20, Lrrc27, Lrrc58, Lrrc61, Lrrc8d, Lrrc9, Lrrcc1,
Lsg1, Lsm11, Lsm12, Lsm4, Lsm5, Lsm6, Lsr, Lss, Lta4h, Ltbp4, Luc7l, Luzp1, Lxn, Ly6e, Lyar, Lyn, Lyplal1, Lyrm1, Lyrm7, M6pr, Mad2l1, Mad2l1bp, Mad2l2, Maff, Mageb3,
Maged1, Mageh1, Magoh, Man2b1, Man2c1, Maoa, Map2k1, Map2k7, Map3k2, Map4k3, Map4k4, Map4k5, Map6d1, Mapk1, Mapk11, Mapk3, Mapk4, Mapk7, Mapk8, Mapkapk3, Mapre2, Marcksl1, Mark2, Mastl, Mat2a,
Matn2, Matr3, Maz, Mbd4, Mbip, Mboat2, Mbtps2, Mcam, Mcat, Mccc1, Mcfd2, Mcl1, Mcm2, Mcm6, Mcm7, Mcrs1, Mcts1, Mcts2, Mdfic, Mdh1, Mdh2, Mdk, Mdm4, Mea1, Mecp2,
Med10, Med11, Med28, Med8, Med9, Melk, Mest, Metap1, Mettl1, Mettl8, Mgat5, Midn, Mier1, Mier2, Mier3, Mif, Mink1, Minpp1, Mipep, Mis12, Mkks, Mkln1, Mkrn1, Mkrn3, Mlh1,
Mlh3, Mmab, Mmachc, Mmp11, Mmrn2, Mnat1, Mnd1, Mnt, Mos, Mog, Morc1, Morf4l1, Morf4l2, Mospd1, Mospd3, Mov10, Mpg, Mphosph10, Mphosph6, Mphosph9, Mpnd, Mppe1, Mpv17, Mpv17l, Mreg,
Mrm1, Mrpl1, Mrpl10, Mrpl11, Mrpl13, Mrpl15, Mrpl17, Mrpl19, Mrpl2, Mrpl22, Mrpl23, Mrpl24, Mrpl28, Mrpl3, Mrpl30, Mrpl33, Mrpl34, Mrpl35, Mrpl36, Mrpl38, Mrpl4, Mrpl40, Mrpl41, Mrpl44, Mrpl45,
Mrpl47, Mrpl48, Mrpl50, Mrpl55, Mrps11, Mrps12, Mrps14, Mrps15, Mrps17, Mrps18a, Mrps18b, Mrps2, Mrps22, Mrps23, Mrps24, Mrps30, Mrps31, Mrps33, Mrps28, Mrps6, Msc, Msh2, Msh4, Msh5, Msn,
Msrb2, Mta2, Mtch2, Mtfmt, Mtfr1, Mthfd1l, Mthfd2, Mthfr, Mtif3, Mtmr3, Mtmr7, Mtmr9, Mtpn, Mtr, Mtrf1, Mtrf1l, Mtus1, Mtx1, Mtx2, Mus81, Mvp, Mxi1, Mxra7, Mybl2, Myg1,
Myh9, Myl4, Myl6, Mylip, Mynn, Myo1b, Myo1e, Myo5a, Mzf1, Naca, Nadsyn1, Nanos1, Nans, Napa, Napb, Nars2, Nasp, Nat10, Nat14, Nbn, Nbr1, Ncan, Ncapd3, Ncaph2, Ncdn,
Nck1, Nck2, Nckipsd, Ncoa2, Ncoa5, Ncstn, Ndc80, Ndel1, Ndfip1, Ndn, Ndor1, Ndrg1, Ndst2, Ndufa1, Ndufa10, Ndufa12, Ndufa2, Ndufa3, Ndufa6, Ndufa8, Ndufb10, Ndufb3, Ndufb7, Ndufb8, Ndufc1,
Ndufs2, Ndufs3, Ndufs6, Ndufs7, Ndufv1, Ndufv2, Nedd4, Neil3, Nek1, Nek3, Nek6, Nek7, Nek8, Nenf, Net1, Nfatc2ip, Nrf1, Nfe2l2, Nfkbia, Nfya, Nfyc, Ngdn, Ngfr, Ngly1, Ngrn,
Nhej1, Nherf1, Nhlrc1, Nipa1, Nipa2, Nisch, Nit2, Nkx3-1, Nle1, Nlgn2, Nln, Nmd3, Nme1, Nme2, Nme3, Nme4, Nmt1, Nob1, Noc3l, Nodal, Nol11, Arc, Myc, Nol6, Nol7, Nol9,
Nolc1, Nono, Notch2, Notch4, Npas4, Npc2, Nphp4, Nppb, Nptx2, Nqo1, Nqo2, Nr0b1, Nr1d1, Nr1h2, Nr6a1, Nrarp, Nras, Nrip1, Nrip3, Nrm, Nrn1l, Nsd1, Nsdhl, Nsf, Nsmce1,
Nsun4, Nsun6, Nt5c, Nt5c2, Nt5dc1, Nt5m, Nubp1, Nubp2, Nubpl, Nucks1, Nucleolin, Nudc, Nudcd2, Nudcd3, Nudt13, Nudt16, Nudt19, Nudt2, Nudt21, Nudt3, Nudt4, Nudt5, Nudt6, Nudt8, Nufip1,
Nup133, Nup153, Nup160, Nup35, Nup54, Nup62, Nup88, Nup93, Nup98, Nusap1, Nutf2, Nwd1, Nxf1, Nxt1, Oat, Oaz1, Ociad1, Odc1, Odf2l, Ogdh, Ogdhl, Ogfod2, Ogfr, Ogt, Oip5,
Oma1, Opa1, Opa3, Oplah, Id3, Osbpl11, Osbpl8, Osgepl1, Otub1, Otud6b, Otud7b, Ovca2, Oxa1l, Oxsm, P2rx7, P4ha1, P4hb, Pa2g4, Pacsin3, Paf1, Pafah1b1, Pafah1b3, Paip1, Paip2, Pak1ip1,
Pak2, Palb2, Pank2, Paox, Papola, Papolb, Papolg, Paqr3, Park7, Parl, Parn, Parp1, Parp12, Parp2, Parp9, Pars2, Parvb, Pawr, Pcbd2, Pcbp1, Pcf11, Pcgf2, Pcgf6, Pck2, Pcmtd2,
Pcna, Pcnt, Pcolce, Pcolce2, Pcsk7, Pctp, Pcyox1l, Pdcd10, Pdcd2, Pdcd2l, Pdcd5, Pdcd6, Pdcl, Pdgfa, Pdha1, Pdhx, Pdia3, Pdia6, Pdk1, Pdlim1, Pdlim5, Pdlim7, Pdpk1, Pdpn, Pdrg1,
Pdxp, Pdzd4, Pecr, Pef1, Peg10, Peli1, Pelo, Pelp1, Pepd, Perp, Pes1, Pex10, Pex11a, Pex14, Pex19, Pex26, Pex6, Pex7, Pfdn1, Pfdn2, Pfkfb3, Pfkl, Pfn1, Pgam5, Pgd,
Pigf, Pgk1, Pgm2, Pgm3, Pgrmc1, Phc3, Phf20, Phf21b, Phf5a, Phip, Phlda2, Phlda3, Phtf1, Phtf2, Pi4k2a, Pi4k2b, Pias1, Pias3, Picalm, Pick1, Piga, Pigh, Pigk, Pign, Pigp,
Pigq, Pigv, Pigw, Pigyl, Pik3cb, Pik3r1, Pik3r4, Pim1, Pim3, Pin4, Pip5k1a, Pip5k1b, Pip5k1c, Pipox, Pir, Pisd, Pitpna, Pitpnc1, Pitrm1, Pitx2, Pja1, Pklr, Pkmyt1, Pkn2, Pkp4,
Pla2g4e, Pla2g6, Pla2g7, Plagl2, Plaur, Plcb4, Plcxd1, Plekha1, Plekhb2, Plekhf1, Plekhg5, Plk1, Plk2, Plk4, Pllp, Plp2, Plrg1, Pltp, Plxnb1, Pmaip1, Pmf1, Pml, Pmm1, Pmpca, Pmpcb,
Pms1, Pmvk, Pnkp, Pnn, Pno1, Pnpla2, Pnpla3, Pnpla6, Pnrc1, Pnrc2, Pofut2, Pofut4, Pola1, Polb, Pold1, Pole, Pole2, Pole4, Polg, Polh, Poli, Poln, Rpa2, Polr1e, Polr2c,
Polr2e, Polr2f, Polr2g, Polr3b, Polr3e, Polr3g, Polr3h, Polr3k, Pomgnt1, Pon3, Pou4f2, Ppa2, Ppargc1b, Ppcdc, Ppcs, Pphln1, Ppia, Ppic, Ppid, Ppie, Ppif, Ppm1b, Ppm1j, Ppme1, Ppp1r12b,
Ppp1r14a, Ppp1r14b, Ppp1r2, Ppp1r3c, Ppp1r3f, Ppp1r7, Ppp2ca, Ppp2cb, Ppp2r1a, Ppp2r2a, Ppp2r3c, Ppp2r5a, Ppp2r5c, Ppp3cb, Ppp3r1, Ppp5c, Ppp6c, Pprc1, Ppt1, Ppwd1, Pramel13, Prc1, Prcc, Prdm1, Prdm2,
Prdm4, Prdm5, Prdx1, Prdx2, Prdx3, Prdx4, Prdx6, Prelid2, Prim1, Prkaa1, Prkar1a, Prkar2b, Prkci, Prkcsh, Pkd1, Prkdc, Prmt1, Prmt2, Prmt3, Prmt5, Prmt6, Prmt8, Prnp, Prodh, Pros1,
Prpf18, Prpf19, Prpf31, Prpf4, Prpf40a, Prpf4b, Prpf8, Prps1, Prps2, Prpsap2, Prr3, Prrc1, Psat1, Psma1, Psma2, Psma3, Psma5, Psma7, Psmb1, Psmb3, Psmb5, Psmb7, Psmc3ip, Psmc6, Psmd1,
Psmd11, Psmd12, Psmd13, Psmd5, Psmd6, Psmd7, Psmd9, Psmf1, Pspc1, Psrc1, Pstk, Ptbp1, Ptcd1, Ptcd3, Ptch1, Ptdss1, Ptdss2, Pten, Tep1, Ptpmt1, Ptpn1, Ptpn2, Ptprk, Ptrh2, Pttg1ip, Pum1,
Pum2, Pus3, Pus7, Pwp1, Pwp2, Pxt1, Pycr1, Pycr2, Qrich1, Qtgal, Qtrt1, R3hdm1, Rab10, Rab11b, Rab11fip1, Rab19, Rab1b, Rab22a, Rab23, Rab34, Rab3ip, Rab5a, Rab5b, Rabac1, Rabepk,
Rabgap1, Rabggta, Rabif, Rac1, Racgap1, Rad23b, Rad51ap1, Rad52, Rad54l2, Rad9b, Rae1, Raly, Ran, Ranbp1, Ranbp10, Ranbp17, Ranbp2, Ranbp3, Rangap1, Rasd1, Rasl11a, Rasl11b, Rassf1, Rassf7, Raver2,
Rbbp5, Rbbp7, Rbbp9, Rbck1, Rbm10, Rbm14, Rbm15, Rbm18, Rbm3, Rbm38, Rbm39, Rbm41, Rbm5, Rbm6, Rbmx, Rbpms, Rbpms2, Rbx1, Rcn1, Rcbtb2, Rcc1, Rcc2, Rccd1, Rchy1, Rcl1,
Rcn2, Rcn3, Rdh11, Rdh13, Rdh14, Reep5, Renbp, Rest, Retsat, Rev3l, Rexo2, Rexo4, Rfc2, Rfc3, Rfc5, Rfesd, Rfk, Rfwd3, Rfxap, Rgmb, Rgs12, Rgs9bp, Rhebl1, Rhobtb2, Rhot1,
Rhot2, Rhpn2, Ribc1, Ric8b, Rims2, Ring1, Riok2, Ripk3, Ripply1, Rln1, Rln3, Rmi1, Rmnd1, Rnaseh2b, Rnaseh2c, Rnd1, Rnd3, Rnf10, Rnf122, Rnf125, Rnf135, Rnf138, Rnf141, Zfp36, Rnf146, Rnf166,
Rnf168, Rnf17, Rnf170, Rnf2, Rnf25, Rnf34, Rnf38, Rnf41, Rnf44, Rnf6, Rnf8, Rngtt, Rnh1, Rnmt, Rnpep, Rnps1, Robo1, Robo4, Rogdi, Rpa1, Rpa3, Rpe, Rpl10, Rpl10a, Rpl11,
Rpl12, Rpl13a, Rpl15, Rpl17, Rpl18, Rpl18a, Rpl19, Rpl21, Rpl22l1, Rpl23a, Rpl24, Rpl26, Rpl27, Rpl27a, Rpl28, Rpl29, Rpl3, Rpl30, Rpl31, Rpl32, Rpl35, Rpl36a, Rpl36al, Rpl37, Rpl37a, Rpl39,
Rpl4, Rpl41, Rpl6, Rpl7, Rpl7a, Rpl7l1, Rpl8, Rplp1, Rplp2, Rpn1, Rpn2, Rpp14, Rpp21, Rpp38, Rpp40, Rps10, Rps11, Rps12, Rps14, Rps15, Rps15a, Rps16, Rps17, Rps18, Rps2,
Rps20, Rps21, Rps23, Rps24, Rps27, Rps27a, Rps27l, Rps28, Rps3, Rps3a1, Rps5, Rps6, Rps6ka5, Rps6kb1, Rps7, Rps8, Rps9, Rpsa, Rraga, Rragb, Rras2, Rrbp1, Rrm1, Rrm2, Rrm2b,
Rrn3, Rrp15, Rrp9, Rsbn1, Rsbn1l, Rsl1d1, Rsrc1, Rsrc2, Rtel1, Rtn3, Rtn4ip1, Ruvbl2, Ryr1, S100a10, S100a11, S100a13, S100a6, Sac3d1, Safb2, Sall1, Sall4, Samd10, Samd8, Samhd1, Sart3,
Sash1, Sat1, Sbno2, Scamp3, Scamp4, Scamp5, Scand1, Scarb1, Scfd1, Sclt1, Scly, Scml2, Scnm1, Scpep1, Scrn3, Scyl2, Sdad1, Sdc1, Sdc4, Sdcbp, Sdf4, Sdhb, Sdhc, Sec11a, Sec13,
Sec14l4, Sec22a, Sec22b, Sec23b, Sec23ip, Sec24a, Sec24d, Sec61a2, Secisbp2, Seh1l, Sel1l, Senp1, Senp6, Senp8, Sephs2, Serbp1, Serinc1, Serinc3, Serpini1, Sertad2, Sesn2, Set, Setd5, Setx, Wbp4,
Sf3a1, Sf3a2, Sf3a3, Sf3b3, Sf3b5, Sfn, Sfpq, Sfrp2, Sfxn2, Sfxn5, Sgpl1, Spp1, Sgta, Sh2d4b, Sh3bgrl2, Sh3bgrl3, Sh3bp2, Sharpin, Shcbp1, Shmt1, Shmt2, Shprh, Shq1, Siae, Siah2,
Sigirr, Sin3b, Sirt1, Skap2, Skil, Skp2, Slain1, Slbp, Slc11a2, Slc12a2, Slc12a4, Slc12a7, Slc15a4, Slc16a1, Slc16a3, Slc17a5, Slc18a1, Slc19a1, Slc19a2, Slc1a3, Slc1a4, Slc1a5, Slc20a1, Slc20a2, Slc25a10,
Slc25a11, Slc25a12, Slc25a13, Slc25a17, Slc25a19, Slc25a22, Slc25a26, Slc25a27, Slc25a3, Slc25a30, Slc25a32, Slc25a33, Slc25a38, Slc25a40, Slc25a46, Slc25a5, Slc26a11, Slc26a2, Slc26a8, Slc27a3, Slc29a1, Slc2a1, Slc2a3, Slc30a1, Slc30a2,
Slc30a5, Slc30a6, Slc30a7, Slc30a9, Slc31a2, Slc33a1, Slc35a4, Slc35b1, Slc35b2, Slc35b3, Slc35b4, Slc35c1, Slc35f2, Slc38a12, Slc38a4, Slc39a10, Slc39a4, Slc39a7, Slc3a2, Slc41a1, Slc43a2, Slc44a2, Slc4a11, Slc4a7, Rft1,
Slc5a11, Slc6a7, Slc6a9, Slc7a1, Slc7a3, Slc7a5, Slc7a6, Slc9a1, Slc9a5, Slc9a8, Smad1, Smad7, Smarcad1, Smarcb1, Smarce1, Smc1b, Smc2, Smc4, Smc5, Smoc1, Smo, Smpd4, Smpdl3b, Sms, Smtn, Smug1,
Smyd3, Smyd5, Snai3, Snap29, Snapc3, Snapc4, Snd1, Sned1, Snip1, Snn, Snrpa1, Snrpb, Snrpc, Snrpd1, Snrpd2, Snrpd3, Snrpe, Snrpn, Snupn, Snx1, Snx12, Snx14, Snx15, Snx16, Snx2,
Snx27, Snx30, Snx8, Soat2, Socs1, Socs2, Socs3, Sod1, Sod2, Sohlh2, Son, Sorbs1, Sos1, Sox12, Sox2, Sox4, Sp3, Spag1, Spag16, Spag4, Spata17, Spata6, Spc24, Spc25, Spcs2,
Spcs3, Spg7, Spint2, Spn, Spop, Spred1, Spred2, Spry2, Spryd4, Sptlc1, Sqstm1, Sra1, Srebf1, Sri, Srm, Srp68, Srp72, Srp9, Srprb, Srrm1, Ssb, Ssbp1, Ssna1, Ssr1, Ssr2,
Ssr3, Ssx2ip, St13, St14, St6galnac2, St8sia1, Stac2, Stard3nl, Stard5, Stat2, Stat6, Stc2, Steap2, Steap3, Stk16, Stk17b, Stk3, Stk31, Stk38, Stk4, Stmn1, Stmn2, Stoml1, Stoml2, Stub1,
Stx17, Stx1a, Stx3, Stxbp6, Styx, Sub1, Sucla2, Suclg1, Suclg2, Sufu, Sumf1, Sumf2, Sumo1, Sumo3, Supt6, Surf1, Surf4, Susd2, Suv39h1, Swap70, Syap1, Syce2, Sycp3, Syn3, Synj2bp,
Syt14, Syt9, Tacc1, Tacc2, Tacc3, Taf10, Taf11, Taf13, Taf15, Taf1c, Taf6, Taf6l, Taf7, Tagln3, Tanc1, Tapbpl, Tarbp2, Tardbp, Tars2, Tasp1, Tatdn1, Tax1bp1, Tbc1d10b, Tbc1d14, Tbc1d15,
Tbc1d17, Tbc1d19, Tbc1d23, Tbc1d25, Tbc1d5, Tbc1d8b, Tbc1d9, Tbc1d9b, Tbca, Tbcc, Tbcd, Tbl1xr1, Tbl3, Tbx20, Tbx3, Tceal8, Tcerg1, Tcfl5, Tcof1, Tcp1, Tcp11l2, Tcp11, Tead2, Tead4, Tef,
Tek, Terf1, Tert, Tesk2, Tex19.1, Tex264, Tfam, Tfb1m, Tfb2m, Tfg, Tfpi, Tgds, Tgif1, Tgoln2, Thap1, Thap3, Thap4, Thg1l, Thnsl1, Thoc3, Thoc6, Thop1, Thra, Thrap3, Thtpa,
Thumpd1, Tia1, Ticam2, Tigd2, Timm10, Timm13, Timm17a, Timm22, Timm50, Timm8b, Timm9, Timp1, Timp2, Tiparp, Tipin, Tiprl, Tjap1, Tjp1, Tk1, Tk2, Tkt, Tlcd1, Tle1, Tlk1, Tlr2,
Tm2d1, Tm2d3, Tm7sf2, Tm9sf1, Tm9sf2, Tm9sf4, Tmbim1, Tmc8, Tmed1, Tmed4, Tmed8, Tmeff1, Tmem101, Tmem102, Tmem106a, Tmem11, Tmem115, Tmem123, Tmem126a, Tmem126b, Tmem128, Tmem134, Tmem138, Tmem143, Tmem14a,
Tmem14c, Tmem160, Tmem161b, Tmem165, Tmem168, Tmem17, Tmem177, Tmem18, Tmem185b, Tmem186, Tmem33, Tmem38b, Tmem39b, Tmem41a, Tmem47, Tmem50a, Tmem59, Tmem62, Tmem63b, Tmem64, Tmem69, Tmem79, Tmem80, Tmem86a, Tmem87b,
Tmem88, Tmem9, Tmem97, Tmie, Tmod3, Tmsb4x, Tmub1, Tnfrsf10b, Tnfrsf12a, Tnfrsf1b, Tnfrsf21, Tnfsf13, Tnip1, Tnip2, Tnk1, Tnpo1, Tnrc6a, Tnrc6c, Tns3, Tob1, Tob2, Toe1, Tom1, Tom1l1, Tomm34,
Tomm40l, Top1, Top3a, Topors, Tor1a, Tor1aip1, Tor2a, Tor3a, Tpbg, Tpd52l1, Tpd52l2, Tpi1, Tpm3, Tpmt, Tpp1, Tpp2, Tpt1, Tpx2, Tra2a, Trap1, Trappc3, Trappc5, Trappc6a, Trappc6b, Trdmt1,
Trh, Triap1, Trib3, Trim11, Trim26, Trim27, Trim28, Trim33, Trim35, Trim39, Trim41, Trim52, Trim54, Trim56, Trim59, Trim6, Trim71, Trim72, Trim8, Triobp, Trip10, Trit1, Trmt1, Trmt5, Trmu,
Trnt1, Tro, Trub1, Trub2, Tsc1, Tsc2, Tsfm, Tsga10, Tsku, Tsn, Tspan15, Tspan3, Tspan31, Tspan32, Tspyl2, Tsr1, Tsr2, Tssc4, Ttc1, Ttc12, Ttc14, Ttc21b, Ttc32, Ttc4, Ttc5,
Ttc9c, Ttf1, Ttyh2, Tuba1a, Tuba1b, Tuba1c, Tuba4a, Tubb2a, Tubb2b, Tubb3, Tubb6, Tube1, Tubg1, Tulp3, Tusc2, Tut1, Twsg1, Txlnb, Txn2, Txndc5, Txndc9, Txnip, Tyk2, Tyms, Tyw1,
Tyw2, Tyw3, U2af1, Uap1l1, Ubap1, Ubap2, Ubap2l, Ubc, Ube2a, Ube2b, Ube2c, Ube2d1, Ube2e1, Ube2g2, Ube2l3, Ube2q2, Ube2r2, Ube2t, Ube2v1, Ube2z, Ube3c, Ube4a, Ube4b, Ubfd1, Ubiad1,
Ubl3, Ubqln2, Ubqln4, Uck2, Uckl1, Ucp2, Uevld, Ufc1, Ufm1, Uhmk1, Uhrf1, Uimc1, Ulk1, Umps, Unc119, Unk, Upf3b, Uqcrb, Uqcrc1, Uqcrc2, Uqcrh, Uqcrq, Urm1, Urod, Uros,
Usp10, Usp11, Usp14, Usp15, Usp19, Usp21, Usp22, Usp3, Usp40, Usp46, Usp7, Usp9x, Utf1, Utp15, Utp18, Utrn, Uvrag, Uxt, Vamp1, Vangl1, Vapa, Vars2, Vash2, Vat1, Vbp1,
Vcp, Vcpip1, Vegfc, Vim, Vkorc1, Vps13a, Vps13c, Vps18, Vps25, Vps26a, Vps37a, Vps39, Vps41, Vps45, Vps53, Vrk1, Vrk2, Vti1b, Vwa1, Wars2, Wasf1, Wasf2, Wasf3, Wbp2, Wdfy2,
Wdr13, Wdr18, Wdr24, Wdr26, Wdr31, Wdr35, Wdr36, Wdr37, Wdr4, Wdr41, Wdr44, Wdr45, Wdr47, Wdr48, Wdr6, Wdr74, Wdr75, Wdr77, Wee1, Wnk1, Wrn, Wrnip1, Wsb1, Wsb2, Wwtr1,
Xkr5, Xkr7, Xpa, Xpo1, Xpo4, Xpo6, Xrcc1, Xrcc2, Xrcc3, Xrcc5, Xrcc6, Xylb, Yap1, Ybx1, Yeats2, Yif1a, Yipf1, Yipf2, Yipf4, Yipf6, Ythdf2, Ywhae, Zbtb1, Zbtb2, Zbtb48,
Zbtb6, Zbtb7a, Zc3h11a, Zc3h12a, Zc3h7a, Zc3h7b, Zc3h8, Zc3hav1, Zc3hav1l, Zc3hc1, Zcchc10, Zcchc3, Zcchc4, Zcchc8, Zdhhc13, Zdhhc17, Zdhhc20, Zdhhc6, Zfand1, Zfand5, Zfand6, Zfp2, Pex1, Zfp36l1, Zfp36l2,
Zfp37, Zfp42, Zfp57, Zfp90, Zfr, Zfx, Zfyve26, Zgpat, Zic3, Zik1, Zkscan1, Zkscan3, Zmat2, Zmat3, Zmpste24, Zmym1, Zmym2, Zmym6, Znhit2, Znhit3, Zpbp, Zrsr2, Sp2, Zscan21, Zscan22,
Zswim1, Zswim3, Zswim4, Zyg11b, Zzz3
